# rco-miR156f

Organism: Mus musculus
Source: DIANA-TarBase v9

Targets supported by HITS-CLIP (11):
- Pgap1 (post-GPI attachment to proteins 1)
- Ap3d1 (adaptor-related protein complex 3, delta 1 subunit)
- Spred1 (sprouty protein with EVH-1 domain 1, related sequence)
- Zbtb18 (zinc finger and BTB domain containing 18)
- Tmem64 (transmembrane protein 64)
- Crk (Crk proto-oncogene, adaptor protein)
- Arf1 (ARF GTPase 1)
- Mdh1 (malate dehydrogenase 1, NAD (soluble))
- Ap5m1 (adaptor-related protein complex 5, mu 1 subunit)
- H1f2 (H1.2 linker histone, cluster member)
- Ube2k (ubiquitin-conjugating enzyme E2K)
